Set: PIMASERTIB
Species: Homo sapiens
Database: Harmonizome dataset DGIdb Drug Targets 2026
Link: https://dgidb.org/results?searchType=drug&searchTerms=PIMASERTIB
Set type: drug
Association: protein-drug associations by data aggregation and curation
Measurement: association by data aggregation

Genes (8):
MAP2K1 MAP2K2 NF1 NRAS BRAF PIK3CA KRAS TP53
